Organism: Rattus norvegicus
Source: Rat Genome Database disease ontology annotations
Evidence codes: ISO sequence orthology

Genes annotated directly (3):
- Klc1 (kinesin light chain 1): ISO PMID:17917076; ISO PMID:17977659
- Pmf1 (polyamine-modulated factor 1): susceptibility, ISO PMID:31396257
- Cldn1 (claudin 1): ISO PMID:25956626

Disease: Leukoaraiosis
Non-specific white matter changes in the BRAIN, often seen after age 65. Changes include loss of AXONS; MYELIN pallor, GLIOSIS, loss of ependymal cells, and enlarged perivascular spaces. Leukoaraiosis is a risk factor for DEMENTIA and CEREBROVASCULAR DISORDERS.
Identifier: DOID:9001620
Synonyms: Leukoaraioses
Parent terms: is a Pathologic Processes
